# ERO1A

Organism: Homo sapiens
Source: miEAA, NPInter mature

microRNAs (2):
hsa-miR-106b-3p, hsa-miR-182-3p
